Compound: Porfiromycin
Species: Homo sapiens
Database: DSigDB
Evidence: PubChem bioassay activity

Targets (8):
- EHMT2 (euchromatic histone lysine methyltransferase 2): Potency 50.1187 uM
- HCRTR1 (hypocretin receptor 1)
- JAK2 (Janus kinase 2)
- MDM2 (MDM2 proto-oncogene)
- MDM4 (MDM4 regulator of p53)
- POLH (DNA polymerase eta): Potency 50.1187 uM
- POLI (DNA polymerase iota): Potency 37.6858 uM
- TDP1 (tyrosyl-DNA phosphodiesterase 1): Potency 0.0517 uM; Potency 0.0651 uM
